Gene set: 8-oxo-7,8-dihydrodeoxyguanosine triphosphate pyrophosphatase activity
Species: Homo sapiens
Database: Harmonizome dataset GO Molecular Function Annotations 2023
Description: Catalysis of the reaction: 8-oxo-7,8-dihydrodeoxyguanosine-triphosphate + H2O = 8-oxo-7,8-dihydrodeoxyguanosine phosphate + diphosphate. 8-oxo-7,8-dihydrodeoxyguanosine-triphosphate, or 8-oxo-dGTP, is the oxidised form of the free guanine nucleotide and can act as a potent mutagenic substrate for DNA synthesis causing transversion mutations. 8-oxo-dGTPase hydrolyses 8-oxo-dGTP to its monophosphate form to prevent the misincorporation of 8-oxo-dGTP into cellular DNA. (Gene Ontology, GO_0035539)
Link: http://amigo.geneontology.org/amigo/term/GO:0035539
Set type: molecular function
Association: gene-molecular function associations from curated gene annotations
Measurement: association by literature curation

Genes (2):
- NUDT1 (nudix hydrolase 1)
- NUDT15 (nudix hydrolase 15)
